# autoimmune gastritis

Organism: Mus musculus
Source: Rat Genome Database disease ontology annotations
Evidence codes: IDA direct assay; ISO sequence orthology

An autoimmune disease of gastrointestinal tract that is located in the stomach.

Genes annotated directly (1):
- Atp4b (ATPase, H+/K+ exchanging, beta polypeptide): IDA PMID:8393475; ISO PMID:7517707

Identifier: DOID:0040090
Parent terms: is a autoimmune disease of gastrointestinal tract; is a stomach disease
